Organism: Mus musculus
Source: miEAA, miRBase Seed family mature

microRNAs (1):
mmu-miR-9769-3p

microRNA set: AGGGUCU
